Curated gene-disease associations, Comparative Toxicogenomics Database
Organism: Homo sapiens

Metaphyseal Anadysplasia 2: MMP9 (OMIM 613073)
Metaphyseal Chondrodysplasia with Retinitis Pigmentosa: CWC27 (OMIM 250410)
Metaphyseal Dysplasia with Maxillary Hypoplasia and Brachydactyly: RUNX2 (OMIM 156510)
Metaphyseal Dysplasia without Hypotrichosis: RMRP (OMIM 250460)
Metaphyseal chondrodysplasia Schmid type: COL10A1 (PMID 19035365)
Metaphyseal chondrodysplasia Spahr type: MMP13 (OMIM 250400)
Metatropic dwarfism: TRPV4 (PMID 20425821)
Methemoglobinemia Type IV: CYB5A (OMIM 250790)
Methylcobalamin Deficiency, CblG Type: MTR (OMIM 250940)
Methylenetetrahydrofolate reductase deficiency: MTHFR (OMIM 236250)
Methylmalonate Semialdehyde Dehydrogenase Deficiency: ALDH6A1 (OMIM 614105)
Methylmalonic Aciduria and Homocystinuria, CblD Type: MMADHC (OMIM 277410)
Methylmalonic Aciduria and Homocystinuria, CblF Type: LMBRD1 (PMID 22922874)
Methylmalonic Aciduria due to Methylmalonyl-CoA Mutase Deficiency: MMUT (OMIM 251000)
Methylmalonic acidemia with homocystinuria: MMACHC (PMID 19700356); PRDX1 (OMIM 277400)
Methylmalonic aciduria cblA type: MMAA (OMIM 251100)
Methylmalonic aciduria cblB type: MMAB (OMIM 251110)
Methylmalonyl-CoA Epimerase Deficiency: MCEE (OMIM 251120)
Mevalonate Kinase Deficiency: HMGCR (PMID 12477733); MVK (PMID 10369261, 12477733, 17596604, 18008182, 24073415)
Microcephalic Osteodysplastic Primordial Dwarfism, Type II: PCNT (OMIM 210720)
Microcephalic osteodysplastic primordial dwarfism, type 1: RNU4ATAC (PMID 26522830)
Microcephaly with Chorioretinopathy, Autosomal Recessive: PLK4 (OMIM 616171); TUBGCP4 (OMIM 616335); TUBGCP6 (OMIM 251270)
Microcephaly with Mental Retardation and Digital Anomalies: RBBP8 (OMIM 251255)
Microcephaly, Primary Autosomal Recessive, 1: MCPH1 (OMIM 251200)
Microcephaly, Primary Autosomal Recessive, 2: WDR62 (OMIM 604317)
Microcephaly, Primary Autosomal Recessive, 3: CDK5RAP2 (OMIM 604804)
Microcephaly, Primary Autosomal Recessive, 4: KNL1 (OMIM 604321)
Microcephaly, Primary Autosomal Recessive, 5: ASPM (OMIM 608716)
Microcephaly, Primary Autosomal Recessive, 6: CPAP (OMIM 608393)
Microcephaly, Primary Autosomal Recessive, 7: STIL (OMIM 612703)
Microhydranencephaly: NDE1 (OMIM 605013)
Microphthalmia, Isolated 2: VSX2 (OMIM 610093)
Microphthalmia, Isolated 3: RAX (OMIM 611038)
Microphthalmia, Isolated 4: GDF6 (OMIM 613094)
Microphthalmia, Isolated, with Cataract 2: SIX6 (OMIM 212550)
Microphthalmia, Isolated, with Coloboma 3: VSX2 (OMIM 610092)
Microphthalmia, Isolated, with Coloboma 5: SHH (OMIM 611638)
Microphthalmia, Syndromic 3: SIX6 (OMIM 206900); SOX2 (OMIM 206900)
Microphthalmia, Syndromic 5: OTX2 (OMIM 610125)
Microphthalmia, Syndromic 6: BMP4 (OMIM 607932)
